Organism: Mus musculus
Source: miEAA, miRTarBase mature

microRNAs (1):
mmu-miR-15a-5p

microRNA set: Fam163b
